decreased proton-transporting ATP synthase activity, rotational mechanism
Schizosaccharomyces pombe, PomBase single-locus phenotype annotations

A molecular function phenotype in which the observed rate of proton-transporting ATP synthase activity by a rotational mechanism is decreased.

Identifier: FYPO:0001936
Synonyms: decreased hydrogen ion transporting ATP synthase activity, rotational mechanism; reduced proton-transporting ATP synthase activity, rotational mechanism
Parent terms: is a decreased catalytic activity; is a abnormal proton-transporting ATP synthase activity, rotational mechanism

Genes whose perturbation gives this phenotype (2):
- atp1 (F1F0 ATP synthase subunit alpha): atp1-A2313 (partial_amino_acid_deletion, Not assayed or wild type, Enzyme assay data) PMID:6214396
- atp2 (F1F0 ATP synthase subunit beta): atp2-B591 (partial_amino_acid_deletion, Knockdown, Enzyme assay data) PMID:6214396
